Gene set: Phosphatidic Acids
Species: Homo sapiens
Database: Harmonizome dataset CTD Gene-Chemical Interactions
Link: http://ctdbase.org/detail.go?type=chem&acc=D010712
Set type: chemical
Association: gene-chemical associations by manual literature curation
Measurement: association by literature curation

Genes (24):
- PLD1 (phospholipase D1)
- BGLAP (bone gamma-carboxyglutamate protein)
- PTGS2 (prostaglandin-endoperoxide synthase 2)
- IL6 (interleukin 6)
- OPRM1 (opioid receptor mu 1)
- JAK2 (Janus kinase 2)
- EGF (epidermal growth factor)
- STAT1 (signal transducer and activator of transcription 1)
- FGR (FGR proto-oncogene, Src family tyrosine kinase)
- RPS6KB1 (ribosomal protein S6 kinase B1)
- PRKCZ (protein kinase C zeta)
- AGT (angiotensinogen)
- PENK (proenkephalin)
- AVP (arginine vasopressin)
- MAPK3 (mitogen-activated protein kinase 3)
- AKT1 (AKT serine/threonine kinase 1)
- IL1B (interleukin 1 beta)
- MTOR (mechanistic target of rapamycin kinase)
- RPS6KB2 (ribosomal protein S6 kinase B2)
- STAT3 (signal transducer and activator of transcription 3)
- STS (steroid sulfatase)
- TNF (tumor necrosis factor)
- PLD2 (phospholipase D2)
- MAPK1 (mitogen-activated protein kinase 1)
